# alanyl-tRNA aminoacylation

Organism: Gallus gallus
Source: Gene Ontology annotations
Aspect: biological process
Evidence codes: IEA electronic annotation

The process of coupling alanine to alanyl-tRNA, catalyzed by alanyl-tRNA synthetase. The alanyl-tRNA synthetase is a class-II synthetases. The activated amino acid is transferred to the 3'-OH group of an alanine accetping tRNA.

Genes annotated directly (3):
- AARS2 (alanyl-tRNA synthetase 2, mitochondrial): involved in, IEA
- AARS1 (alanyl-tRNA synthetase 1): involved in, IEA
- AARSD1 (alanyl-tRNA synthetase domain containing 1): involved in, IEA

Identifier: GO:0006419
Parent terms: is a tRNA aminoacylation for protein translation
Child terms with annotated genes: mitochondrial alanyl-tRNA aminoacylation (1)
